# Vertebrata

Organism: Homo sapiens
Source: miEAA, MirGeneDB node locus precursor

microRNAs (43):
hsa-mir-22, hsa-mir-141, hsa-mir-365a, hsa-mir-192, hsa-mir-194-2, hsa-mir-551a, hsa-mir-499a, hsa-mir-200c, hsa-mir-193b, hsa-mir-208b, hsa-mir-551b, hsa-mir-455, hsa-mir-365b, hsa-mir-101-1, hsa-mir-132, hsa-mir-145, hsa-mir-429, hsa-mir-202, hsa-mir-143, hsa-mir-802, hsa-mir-875, hsa-mir-193a, hsa-mir-208a, hsa-mir-138-2, hsa-mir-216a,
hsa-mir-212, hsa-mir-451a, hsa-mir-215, hsa-mir-200b, hsa-mir-147b, hsa-mir-338, hsa-mir-138-1, hsa-mir-144, hsa-mir-203a, hsa-mir-223, hsa-mir-155, hsa-mir-122, hsa-mir-126, hsa-mir-21, hsa-mir-101-2, hsa-mir-194-1, hsa-mir-216b, hsa-mir-200a
